GO term: positive regulation of blood pressure
Species: Rattus norvegicus
Database: Gene Ontology annotations
Description: Any process in which the force of blood traveling through the circulatory system is increased.
Identifier: GO:0045777
Synonyms: up regulation of blood pressure; up-regulation of blood pressure; upregulation of blood pressure
Parent terms: is a regulation of blood pressure
Child terms with annotated genes: positive regulation of systemic arterial blood pressure (25); positive regulation of blood pressure by epinephrine-norepinephrine (8)
Aspect: biological process
Evidence codes: IBA biological aspect of ancestor; IDA direct assay; IEA electronic annotation; IMP mutant phenotype; ISO sequence orthology; ISS sequence or structural similarity

Genes annotated directly (36):
- Uts2r (urotensin 2 receptor): involved in, IMP PMID:17900760
- Crhr2 (corticotropin releasing hormone receptor 2): involved in, IMP PMID:20060787
- Id2 (inhibitor of DNA binding 2): involved in, ISS; ISO
- Avpr2 (arginine vasopressin receptor 2): involved in, IDA PMID:12072411
- Agt (angiotensinogen): involved in, IDA PMID:11897768; IDA PMID:21318332
- Nmu (neuromedin U): involved in, ISO
- Adh5 (alcohol dehydrogenase 5 (class III), chi polypeptide): acts upstream of or within, ISO
- Ace (angiotensin I converting enzyme): involved in, IMP PMID:17161436
- Qrfp (pyroglutamylated RFamide peptide): involved in, ISS; IEA; ISO
- Tac3 (tachykinin precursor 3): involved in, IDA PMID:2478257; IBA
- Lnpep (leucyl and cystinyl aminopeptidase): involved in, IMP PMID:11390024
- Cyp11b2 (cytochrome P450, family 11, subfamily b, polypeptide 2): involved in, IMP PMID:18495825
- Atp5pf (ATP synthase peripheral stalk subunit F6): involved in, IDA PMID:11581303; IMP PMID:11581303
- Cnr1 (cannabinoid receptor 1): involved in, IMP PMID:19553924
- Mir17 (microRNA 17): involved in, IMP (occurs in heart right ventricle) PMID:22161164
- Olr59 (olfactory receptor 59): involved in, ISS; ISO
- Cartpt (CART prepropeptide): involved in, ISS; IEA; ISO
- Agtr1b (angiotensin II receptor, type 1b): involved in, IMP (part of angiotensin-activated signaling pathway) PMID:21769867
- F11r (F11 receptor): involved in, IDA PMID:17420334
- Adra2b (adrenoceptor alpha 2B): involved in, IMP PMID:17070424
- Ephx2 (epoxide hydrolase 2): involved in, IMP PMID:11882632
- Agtr1a (angiotensin II receptor, type 1a): acts upstream of or within, ISO | involved in, IMP PMID:20702798; IMP (part of angiotensin-activated signaling pathway) PMID:21769867
- Ncf2 (neutrophil cytosolic factor 2): involved in, IMP PMID:19307699
- Glp1r (glucagon-like peptide 1 receptor): involved in, IDA PMID:12093887; IBA; IEA; ISO
- Grip2 (glutamate receptor interacting protein 2): acts upstream of or within, ISO
- Oxt (oxytocin/neurophysin I prepropeptide): involved in, IDA PMID:19120122
- Cyba (cytochrome b-245 alpha chain): involved in, IMP PMID:16391171
- Avpr1a (arginine vasopressin receptor 1A): involved in, IMP PMID:18339407
- Mir106a (microRNA 106a): involved in, IMP (occurs in heart right ventricle) PMID:22161164
- Tacr3 (tachykinin receptor 3): involved in, IDA PMID:2478257
- Adora1 (adenosine A1 receptor): involved in, IDA PMID:12234813
- Tbxa2r (thromboxane A2 receptor): involved in, IMP PMID:16115588; IBA
- Oxtr (oxytocin receptor): acts upstream of or within, ISO
- Tacr1 (tachykinin receptor 1): involved in, IMP PMID:18337316
- Npff (neuropeptide FF-amide peptide precursor): involved in, IDA PMID:8680863; IBA
- Uts2 (urotensin 2): involved in, IDA PMID:12217424; IDA PMID:17184580

Further genes annotated to more specific terms (23):
Hsd11b2, Ptpn1, Nr2f2, Chrna7, Rhoa, Drd5, Adra1b, Manf, Eng, Avp, Adra1a, G6pd, Adrb1, Nr3c2, Rrad, Wnk1, Adra1d, Rarres2, Adrb2, Ace3, Cyp11b3, Tpm1, Camk2n1
